Organism: Bos taurus
Source: Gene Ontology annotations
Aspect: biological process
Evidence codes: IEA electronic annotation; ISS sequence or structural similarity

Genes annotated directly (3):
- CDK1 (cyclin dependent kinase 1): involved in, ISS
- STX5 (syntaxin 5): involved in, IEA
- VRK1 (VRK serine/threonine kinase 1): involved in, ISS

GO term: Golgi disassembly
A cellular process that results in the breakdown of a Golgi apparatus that contributes to Golgi inheritance.
Identifier: GO:0090166
Synonyms: Golgi apparatus disassembly
Parent terms: is a Golgi organization; is a organelle disassembly; part of Golgi inheritance
